interleukin-27 receptor binding
Canis lupus familiaris, Gene Ontology annotations

Binding to an interleukin-27 receptor.

Identifier: GO:0045523
Parent terms: is a cytokine receptor binding
Aspect: molecular function
Evidence codes: IBA biological aspect of ancestor; IEA electronic annotation

Genes annotated directly (2):
- EBI3 (Epstein-Barr virus induced 3): enables, IBA
- IL27 (interleukin 27): enables, IEA; IBA
